Organism: Homo sapiens
Source: miEAA, GO Annotations indirect mature

microRNAs (40):
hsa-miR-106b-5p hsa-miR-125b-5p hsa-miR-128-3p hsa-miR-1297 hsa-miR-1298-5p hsa-miR-1306-5p hsa-miR-17-5p hsa-miR-1910-3p hsa-miR-204-5p hsa-miR-205-5p hsa-miR-20a-5p hsa-miR-20b-5p hsa-miR-211-5p hsa-miR-2682-5p hsa-miR-26a-5p hsa-miR-26b-5p hsa-miR-302c-5p hsa-miR-3159 hsa-miR-34b-5p hsa-miR-3686 hsa-miR-423-3p hsa-miR-4287 hsa-miR-4465 hsa-miR-449c-5p hsa-miR-4685-3p
hsa-miR-4736 hsa-miR-494-3p hsa-miR-5088-3p hsa-miR-519d-3p hsa-miR-552-5p hsa-miR-6511a-5p hsa-miR-6513-3p hsa-miR-653-5p hsa-miR-6753-3p hsa-miR-6808-5p hsa-miR-6832-3p hsa-miR-6893-5p hsa-miR-7107-3p hsa-miR-93-5p hsa-miR-940

microRNA set: cytoplasmic translational termination (GO:0002184)
